OAW28
Homo sapiens, Harmonizome dataset Klijn et al., Nat. Biotechnol., 2015 Cell Line Gene Expression Profiles

Set type: cell line
Association: gene-cell line associations by differential expression of gene across cell lines
Measurement: gene expression by RNA-seq

High expression (855):
TASOR2, HIVEP1, YWHAE, CRK, DERA, TM9SF4, PITPNA-AS1, PDZD2, POFUT1, MIR1825, MYORG, STRAP, INPP5K, HMGN3, LPP-AS2, KCTD1, AKAP6, PLAGL2, RABGAP1, HM13, ZBTB34, FBXW2, TTC3P1, PPFIBP1, LAMP1,
EPS8, EPB41L4A, SLC35D1, ARID4B, ABCD4, ABLIM1, CTSV, NPR3, ASXL1, KIF3B, SMIM19, SPON1, MYO1C, B3GNT2, PELI2, PPP6C, MARCHF7, MAML2, TRIP11, SLC2A12, DYRK2, RNF170, TCN2, PRKX, THADA,
RESF1, SLC38A9, SCARA3, VDAC3, RBMS1, AEBP2, CSPG5, KAT6A, SPRY1, GK5, OSBP2, HS6ST1, ATXN3, ZNF618, FOXN3-AS1, PRSS12, IPO8, AREL1, MAPKAP1, USP46-DT, PLEKHG4B, SLIT2, DCAF11, PSMD5, MBNL1-AS1,
PDCL, HECTD1, BOC, ZNF362, DEK, SCAI, ID1, PXMP4, HMGN3-AS1, TPX2, CCNY, C19orf38, POMK, FUT8, IGFBP3, NYNRIN, KIAA0319L, TTLL5, E2F1, ZBTB43, YY1, ITGB8, GOLGA7, SETD2, MXRA8,
ATP6V1B1, TNNC1, RAB14, PRKDC, IFNAR1, NPC2, PHACTR2, GINS4, DCAF5, RAB11FIP2, SMU1, FUT8-AS1, CYBRD1, CPM, ERGIC2, CUTALP, YAP1, PLPP3, MFAP2, FAT2, REP15, GANAB, ZIC2, BBOF1, FLJ32255,
SESTD1, PPP4R3A, TM7SF2, ALDH6A1, NORAD, OAZ2, SPPL3, TNFSF10, PTPRG-AS1, NOTCH3, SMC4, CHML, CDK9, PRRG2, COMMD2, GPD2, SMARCC1, KIAA1217, GAPVD1, MECOM, RAB11FIP4, RC3H2, TBL1XR1, DNAJA1, PUM1,
ADPRS, IPO5P1, MTR, EIF4A2, DGLUCY, UPK2, RBMXL1, GPAT2, IFITM1, RAI14, USP25, SNX14, GPAT4, ACKR2, SAMD15, ZNF629, HGSNAT, S1PR5, TOMM20, RB1CC1, FXR1, METTL6, CIPC, TSPAN1, TOR2A,
SCUBE3, CELSR2, OTUD4, FBXL3, PCYOX1, FBXO11, GGPS1, TMEM139, TMEM116, MSH2, MIR4709, FNTA, DAG1, DRC10, TPCN1, ZFP36L2, PACS2, NECTIN3, AGO3, SERINC1, GLDC, JDP2, FCF1, PTPRA, LRRC37A6P,
SMC1B, AKAP3, VASN, TPGS2, MGAT3, ELAC1, SIX1, SMAD6, ARHGAP29, ZNF605, ODAD3, KLHL24, NUP153, TMEM245, ETFBKMT, PLAG1, SCAP, PTPRM, CDC42BPB, EIF4G1, NIBAN2, CENPW, EXD2, CASP10, BCAM,
OBSL1, LOC100129034, FLJ23867, DPP8, SPIDR, DVL3, KIAA1614, SRBD1, CHST6, GRAMD2B, PLA2G15, PRKCI, PTPRG, M1AP, PRKACA, ZNF79, ACVR2A, NECAB3, CERS4, FKTN, FAM171A2, HOOK3, RPL23P8, ZNF271P, GDPD5,
MCM4, CTSF, RNF13, DAB2IP, AAR2, EPC2, MAN1C1, C2CD5, TRAM2-AS1, DSP, ZBTB8A, ZER1, MAGI3, SYNE2, KPNA4, ARRDC3, AFAP1L2, EAPP, LOC100507437, GNS, STON2, ZC3H14, WASF2, ZBTB12, CTDSP2,
ATRN, LARS2, ZMYM4, IRF2BPL, PIK3CA, UBN1, VPS4B, POLB, B3GALNT2, ZBTB6, SOCS3, ARK2N, USP46, YEATS2, GPR137C, UBE3B, KATNAL2, NR2F6, CPT1A, CYTH3, ACAD10, SEC14L1P1, IVNS1ABP, HMG20A, NUP107,
SLC20A2, LMBRD1, PPP1R13B, MT1X, HAP1, CCDC183-AS1, PTPRF, CLEC16A, RBM18, FAM13B, TBCEL, FBXO33, ZNF664, FZD2, PCMTD2, MEIS1, FGF18, FRS2, RNF144B, FOXN3, BKGD, MSH6, NUP54, DNAJB6, ZNF436,
PYROXD1, ZSCAN12P1, CCDC51, MORN3, TSC22D1-AS1, PLD3, SUMF1, CARMIL1, FGF11, MFAP3, CD47, TBCE, SHROOM3, PRECSIT, ALG10, ZBTB47, NR1D2, CEP295, GTF2A1, PDGFB, DISP1, SEC62, CACUL1, LRSAM1, ACBD7,
TMC2, TEAD3, EMSY, ZNF317, MFN1, TLCD2, PRSS8, ZHX2, TFG, MCCC1, MDK, DOCK3, LEMD3, SLC13A4, TTYH1, DNAJC3-DT, WAC-AS1, DIPK1B, CPEB3, MUC20, LMAN1, VIPAS39, C2orf68, MMS22L, TM7SF3,
DHCR24, CALR, CREBBP, RALGPS1, PHACTR4, MUC1, PBLD, RNF38, YPEL3, GRIN3A, NIPBL, NCKIPSD, TMPO, PDRG1, VANGL1, JAG1, TSPAN6, CDKN1C, KHNYN, CTTNBP2NL, MON2, ZNF638, MEX3C, DNM1L, FAHD2CP,
IFITM3, PLCE1, EFNA5, SCD5, PAPOLA, CALCOCO1, NTN4, SORT1, TBC1D15, AP2M1, TMEM184C, ADD3, ABHD8, GINM1, SMPDL3B, PRRC2B, GLIS2, TIGD7, SGPL1, IFITM2, FBXL19-AS1, CYB5A, SLC35A5, REST, CHMP5,
SIX4, FGFR1OP2, MFGE8, TMEM25, SKP2, ERP44, CHKA, CPSF2, JRKL, CDK19, TOPORS, RAB21, ZBTB5, TUG1, LOC648987, AP4S1, BTBD8, LRATD2, IFT70A, IFT80, EXOC8, SLC44A2, RAB5B, PELI1, KLHL9,
SFMBT1, TMEM44-AS1, TEAD2, ZNF672, SEMA3G, QRICH1, EPCAM, SAMD1, CNOT2, CCNE1, LZTFL1, TPR, GLIS3, PALB2, ISYNA1, MAP3K13, MRAS, TTK, KIF24, HSPA5, RECQL, RBM23, GMPR2, SOCS5, TFDP2,
TARBP1, PRPF18, TBCCD1, TAF3, MED21, PABIR1, DENND1A, NEK9, CCDC152, DIAPH1, HBP1, PRDM11, RNU2-2, RNU2-1, ALCAM, AQP6, LPP, ZNF681, FRMD4B, FBXW11, PRKAR2B, ELF2, BTBD7, DENND5B, AVIL,
PTGS1, B3GNT7, UACA, LIMCH1, NDRG2, DHFR2, YIPF2, YWHAEP1, NUP214, POFUT3, ABITRAM, HEATR1, ZNF197, NFX1, KLHL27, TMEM260, PKP4, FAABTP, CRIPT, KRAS, MTA3, GPR107, PSME4, GPRASP3, DCUN1D1,
BCL7C, WEE2-AS1, MCTP1, TMEM184B, FOS, NCDN, PABPC4, PADI2, CUX1, CETN3, ABHD12, FNBP1L, PKD2L2, ZBTB26, L1CAM, LTBP1, MIR4469, RPS6KA2, FAM20A, ZNF396, TET3, TMED10, SULT1A2, ARHGAP5, AKTIP,
MLF1, KLHDC8B, MED6, PRKCE, RELCH, ZRANB1, PHIP, PIAS1, KDSR, RFC4, SMURF2, SMC5-DT, UBE2R2, ZNF675, TPMT, MELK, SINHCAF, IRF2BP2, SCNN1A, ZNF75A, MT1F, SENP2, PEAK1, ZNF425, SBF2,
RHOU, SELENOP, PHF6, WDR53, APOL4, TSPAN9, MSI1, TMEM41A, RREB1, NCKAP1, TRIM33, CAPS, CASP8AP2, WNK1, CSDE1, UBAC2, LZTS3, PGS1, UVRAG, ATP6V1G1, CDK5RAP2, ITGA9, HIPK3, ARID5B, ATP6V0A2,
PLXNB1, ZNF302, SMAD4, ZNF160, GBP1, SDCCAG8, GARNL3, SLC29A2, KDM2A, ETFRF1, FBXO2, WTIP, ERMP1, PTCH1, TM9SF2, HIPK1, WLS, C3, MYNN, ZNF559, CFB, PARD3B, ALAD, AGO1, TMTC4,
ARSK, ERG28, TIMM21, CCDC183, ZSWIM4, AFF1, FGFR3, CRNKL1, TAB2, ALG14, RGMB, TSPAN10, ZNF844, TRIM32, SERPINH1, ARFGEF1, MAGEF1, PAX8, PCMTD1, C1QTNF6, ANKRD9, LRIG1, PIK3R4, MCFD2, SFXN2,
TMEM254, BAG5, GSN, ALDH3B2, VWA1, KDM5A, RNF31, BMPR2, SENP6, SLC33A1, EHHADH, CDIN1, RSRC1, GMPS, PIGK, RAB30-DT, ARMC8, CAND1, ZNF91, CCDC6, KDM7A-DT, RYBP, ZNF343, GLUL, FOCAD,
SNX6, PSEN1, FSTL1, GSTM2, PCCA, BRD10, COPB2, GPBP1L1, C18orf54, CAPN7, ATP2B4, INAVA, PTK7, IQCN, PIK3C3, PLEKHA5, PRKAR2A-AS1, CNPY2, FZD7, ARHGEF7, TMC6, IGF2BP3, NCAPD2, RAD51AP1, UPK3BL1,
CEP128, LOC100507373, MAP3K21, ZFTA, MAF1, HACD3, VLDLR, MEST, ABCD3, ROCK1, ACTRT3, OSR2, CLU, NRDE2, NUMB, CALD1, NUAK1, SEMA3F, LGALS8, PCBP2, MYO9A, LAMA2, GRIK5, BBS10, SLC35A1,
CHN2, ATXN1L, SSBP3, PPL, ZNF304, ASS1, ZNF410, RBM17, ZZZ3, CCDC85C, DEPDC1, SMIM12, FBXL22, PTOV1-AS1, CARM1, ARPC5L, PDK2, AP3M2, CCDC120, RNF208, RBBP9, PHF3, CCDC91, HSP90AA1, CP,
CD164, ZFP62, RASL11B, ZNF740, SYDE2, CBFA2T2, ZNF610, GGCX, FBH1, ADD3-AS1, LOC100293044, USP1, RHNO1, SKIL, ENAH, C6orf132, DOP1A, CCN2, KATNIP, PIGX, GOLGA5, EED, HEATR5A, H2BC21, IKBKB,
ZNF512B, TRAPPC8, ESYT2, MARCHF5, HSDL2, MARCHF1, UTP14C, MORC2-AS1, SLC35E4, SLC8B1, OPA1, ZNF268, ADAM17, PATZ1, PHC3, CHMP4B, CYB561D1, ZNF765, GNAQ, RIMOC1, CADM4, CPT2, NUDT15, GALNS, PGRMC2,
BRD7, ACOT11, AKIRIN1, MMGT1, MALT1, ADGRL1, SDR39U1, DBP, PRRG4, RAC3, HINT3, NUP155, MAP3K7, RLF, AHCTF1, ARHGEF37, BRMS1L, NR3C2, XXYLT1, CENPQ, ZSCAN30, KDM3A, PHF19, LOC100507291, FNTB,
RCOR1, C1RL, LINC01963, PPARA, ABCF3, ZNF252P, SLC2A1, PSMB7, PLEKHG1, LAMB2, MIR4728, ZNF236, GDAP2, EHF, LAPTM4B, CWC15, DPH3P1, KIN, MROH6, RBM34, KCNMB3, UBAP1, KCNAB1, EIF4E3, GOLT1B,
WFDC21P, TM9SF1, SCYL2, ATL2, ABCC1

Low expression (724):
PRMT2, DIP2A, DTWD2, PIN4, MZT2A, HYPK, FBXO22, FBXO22-AS1, CHCHD2, FAM174C, PRR7-AS1, STAG3L4, DMXL1, EFCAB10, CLPP, SNORA56, CSTF1, TLNRD1, CCT6A2P, AEN, ANKRD39, PIPSL, PAM16, AKAP10, BCL7B, KMT2E-AS1,
TMEM11, MIR1227, ETAA1, DHRS7B, APBA3, IDH3A, AP3S2, SNORA5C, CORO7-PAM16, TNFAIP8, CHCHD6, IMP3, SNORD94, P2RY11, VPS33B, TAF9, MAP2K3, IRAK1, RWDD4, MDH2, CARD19, EMC6, POLG, NSUN5P1, EIF4H,
LOC399491, IMP4, RTF2, MIR590, ZNF706, DHRSX, MICOS13, CCDC57, PIGL, ST20-AS1, MRPS17, VKORC1L1, POC5, NACA2, RINT1, OAZ1, APTR, CLK3, ZNF18, PLEKHJ1, PPP1R35, NAIP, CEP120, FAM86FP, RCC1L,
ATP5F1D, HSD17B4, FAM156A, FTH1P3, PIN4P1, THOP1, PSMC2, EIF5AL1, PRRT2, FAM219B, RFTN2, ZNF513, PSMA4, USP22, LSMEM1, RAD17, STPG4, SENP3-EIF4A1, YWHAG, SNHG21, GTF2IRD1P1, EIF4A1, DNAJC2, KCTD13, HP11026,
HINT1, NDUFAF2, PDCL3P4, MTG2, CCT6A, SLC6A6, PSPH, NDEL1, ANP32A-IT1, STAG3L2, LOC652276, MAP2K4, NFKBIE, METTL2B, LAT2, ABHD17A, POLRMT, MRPL46, POLR2E, BUD23, CAMTA2, OVCA2, NUDT13, SREK1IP1, SKIC8,
CYCS, ARPIN-AP3S2, RABGEF1, MRPS11, CIRBP-AS1, USE1, PRR7, MIR4647, LOC100507546, SRFBP1, SNORA71E, RAE1, DHFR, POM121C, DOC2A, SHPK, GLRX2, ST20, LOC100505951, SCAND2P, ERCC6L, SNORD59B, KGD4, BTBD1, DTWD1,
ANKRA2, F12, NAMPT, POMZP3, VMO1, SEC61G, CDKL1, CCT6A3P, SMIM29, EML2-AS1, CCDC175, LOC100506114, C15orf40, SNORA5B, PPCDC, SIRT6, SNORD12C, BTF3, KCNH4, LRP5L, ULK3, VARS1, LINC01311, PSMA7, UVSSA,
ORC5, MTREX, TRAPPC13, GRPEL1, CRCP, LOC100505716, TENT2, CDK7, SGTA, OGFR, POLR1HASP, TRIM4, MRGBP, AVL9, WRAP53, DESI1, MRM3, SULT1A3, SNORD67, RPAIN, NECAP1, GTF2H2C, PIAS4, SNORA67, MGC16275,
LOC100506459, EEF1AKMT3, DPH1, PFDN2, CACTIN-AS1, RANBP3, ALOX12, BAZ1B, C1QTNF12, POM121, PPIA, CYP27B1, HAUS7, UQCR11, TIMM13, DNAJC27, DMTF1, AVEN, RELL2, NDUFS7, NIPSNAP2, NTHL1, MIRLET7D, POLR1H, GNRH1,
RPL19P12, LOC100288123, TBL2, NDUFS4, SCAMP1-AS1, GTF2F1, ACAD8, RNF126, SNHG20, KRABD2, SRPK2, KLHL17, SMAD5-AS1, COMMD4, LYRM7, POLK, DPY19L1P1, UNC45A, MIR1909, NAA10, LSM12, DUS3L, ANKRD19P, AGBL2, CHRNE,
LOC644794, ST20-MTHFS, SNORA71C, UBL4A, TMEM120A, WHAMM, SCO2, ADAT3, WDR44, MYDGF, TRAPPC1, TXNDC17, EDARADD, SBDSP1, LINC00539, MST1P2, DOHH, PLK3, ERN1, CLEC4A, PHTF2, GET1, METTL2A, CORO7, LINC00174,
SRM, MED31, KPTN, NFKBIB, PMS2P5, SELENOS, SAPCD1, TMEM70, SNORD98, RHBDD2, SAP30, SNORD12B, ITGAM, PVT1, LOC100133091, TCAP, ZMAT5, MIR423, EIF5A, TSLIG3C, SNORD55, AURKA, LOC642846, FAM133B, UXT-AS1,
MIR324, WDR73, SNRPA1, EWSR1, TBCA, C19orf25, MAP3K10, ELP5, GRIP2, TRIB1, GRIN3B, LRRC28, POLG2, LYPLAL1, FBXO31, UTP15, RABL2A, PPWD1, AFG2B, MTHFS, COX5A, TRIM65, AKIP1, IRF7, HSD11B1L,
FLRT1, SLC9B1, MARS2, POTEI, DET1, DND1, BORCS6, DNAJC16, LRRC41, TMEM229B, PACRGL, ELAPOR1, PMPCB, SRA1, DRP2, MSH5-SAPCD1, MSH5, SNORA9, UBL7, SUMF2, PMS2P4, SOAT2, DNAJC30, EEF2, TMPRSS9,
METTL8, MRPL54, GANC, MIR3651, ZKSCAN3, PRDM12, CCDC78, PARK7, YAF2, SLC39A3, RAMAC, SERPINE3, LINC01004, MAFG, NOL12, CDC42SE2, UQCRHL, RRP8, ATG12, SNORD68, ZNF277, STK10, MIER2, ACTA1, CACTIN,
GCGR, SNHG15, C1QBP, ADORA2A-AS1, NFIC, FTSJ1, SCLY, COX17, STX1A, ZBED1, LOC493754, SCARNA12, LOC645513, PRPS1, SNU13, MRPL32, LOC100506922, TRIM7, PTCH2, SNORA59A, SLA2, RPS15, FLAD1, URGCP-MRPS24, YJU2,
NRN1L, SNORD1A, RPL9, SNORA84, NAPG, MZT2B, RPUSD4, MRPL38, ACTL10, TIMM17A, MATN1-AS1, RPLP0P2, UQCRFS1, NSUN5, GTF2H2, SNORA5A, NOCT, CEMP1, KIF27, LPCAT4, FCER1G, AURKC, MSH4, NME1-NME2, CIB1,
CISD2, PEX16, TMEM177, LOC100505771, EIF2B4, ZBTB7A, STXBP4, MRPS30, ABCC10, TEPSIN, TICAM1, SNORD84, EGFL8, NOP16, DYNLT4, LOC100133331, ANKRD23, CYB5D1, GTF2H2C_2, NBR2, TRIM23, LOC100289098, WASHC2A, DGKD, KIF9,
DENND10P1, EVA1B, RPL23AP7, FARSA, CD79A, NAPSA, UTP18, TLE5, TMEM259, ERCC8, KCTD7, LOC728024, LINC00847, USP36, CYB5R4, CROCCP2, NME9, POTEKP, SMG1P1, ZSWIM7, MYBBP1A, EOLA2-DT, GTF2A2, STRA13, MRPS24,
RRP9, VTN, MRPS27, MRM1, NEDD4, ISG20, GAK, ACBD6, PANK4, ARRDC2, OXNAD1, IKBKG, SNORD96A, FXR2, MRPL36, NSA2, PFN1, TYMP, TRAPPC14, FAM151B, MIP, TPSG1, NNAT, PTCD2, TP53TG1,
HAGHL, MAN2C1, KLRG1, GOLGA7B, TPGS1, SNORD77, PPAN-P2RY11, MXD3, CDC34, KYAT1, ZAN, LOC100291105, RSPO1, SMIM15, CLUH, BAZ1A, MAFG-AS1, SMPD2, PPP2R1B, OXLD1, CRTC3, MPDU1, ASH1L-AS1, ATP6V1F, NME2,
PCOLCE-AS1, LOC171391, CLIC1, LINC00910, IAH1, UBL7-DT, PORCN, TP53RK, CABP7, PHKG1, RBAKDN, MIIP, ZNF593, NKAP, SPIN2B, NADK, SPAG7, THAP5, LRWD1, SLC5A6, LOC644762, NBPF8, MTCP1, MIR3656, SHISAL2B,
JOSD2, NFXL1, LRRC46, R3HDM4, ENGASE, RCCD1, FASTKD4, LOC441242, SRSF7, MICAL1, ELL, GRIK1, ITGAE, ZNF121, UBE2F-SCLY, TACO1, COPZ1, SLC38A6, RSBN1L, SAFB2, LYSMD4, SMG1P5, WDR4, TMEM222, LCT,
REXO1, MADD, FBXO24, PMS2P3, DNAJC12, GATD1, SNORD23, BEST1, NT5C, ADAT2, RFC2, NPIPB5, TYSND1, RBM45, ADPRM, CRADD, SLX1A-SULT1A3, SLC25A37, CLDN20, SCAMP1, DLX2, NME1, ZRSR2, LSM7, DHX33,
CTAGE7P, NUDT1, P4HTM, MTRNR2L8, ELAC2, PHB2, CRIPAK, AP4E1, MRPL41, FRMD6-AS1, PPM1G, ACTR5, PRR13, RAB26, ZNF710, SNORD69, SLC25A32, RNF113A, WRAP73, RBM12B-AS1, COA1, DKC1, MNT, PPOX, GAR1,
INCA1, DHRS7, ZNF138, EME2, LOC100288152, SKOR1, LOC100129104, ARHGDIA, LOC100505620, LOC407835, MRPL4, TARS3, VPS26B, ALKBH7, AP1S1, AGAP2-AS1, VOPP1, JPH4, GUSBP15, BSG, MSS51, MPG, GAL3ST4, LOC100506753, MIR3615,
SPCS3, CA14, SMS, BYSL, SLC25A22, RPS19BP1, ACD, LOC100287944, PCED1B, RSPH9, SEC24B-AS1, ZNF586, ENO1-AS1, MBD6, CFAP97, MRPS12, MNMIP1, MRPS18C, GSAP, SENP3, NLN, INTS15, SBNO2, BORCS5, WDR12,
NR4A1, LOC100093631, UBE2J2, MATN1, LINC00987, URGCP, SNORA60, MIR636, SNHG11, COPS7B, AMH, LOC100287049, NPB, ETFA, NRIP2, BTBD18, FBXL8, GRK5, DPP9-AS1, PSMD8, SNORA50A, PES1, AP3S1, PRDM10-DT, SELENOO,
PUS7, TIMM22, ELMO3, ELOB, RAB24, DNAJC9-AS1, MIR4658, LOC100132215, GPR108, CPEB2, FANCI, DAPK3, SLC7A5P1, TYW1B, SMIM5, HPCAL1, RAPGEF6, ATXN1, LOC90834, PRELID1, L3HYPDH, AIFM1, C16orf95
